OTP (Homo sapiens): relations recorded in curated interaction databases

OTP interacts with BEX1 (IntAct/BioGRID) [PMID 32296183]; CCL21 (IntAct/BioGRID) [PMID 32296183]; CDK6 (IntAct/BioGRID) [PMID 32296183]; CPNE7 (IntAct/BioGRID) [PMID 32296183]; EOMES (IntAct/BioGRID) [PMID 32296183]; FLAD1 (BioGRID) [PMID 33961781]; PDE6D (IntAct/BioGRID) [PMID 32296183]; SLC12A7 (IntAct/BioGRID) [PMID 32296183]; TPGS2 (IntAct/BioGRID) [PMID 32296183].